Organism: Mus musculus
Source: Gene Ontology annotations
Aspect: biological process
Evidence codes: IMP mutant phenotype

Genes annotated directly (1):
- Atp7a (ATPase, copper transporting, alpha polypeptide): acts upstream of or within, IMP (occurs in skin) PMID:4808708; IMP (occurs in aorta) PMID:4808708

Further genes annotated to more specific terms (108):
- Antkmt (adenine nucleotide translocase lysine methyltransferase)
- Aspscr1 (ASPSCR1 tether for SLC2A4, UBX domain containing)
- Atat1 (alpha tubulin acetyltransferase 1)
- Atpsckmt (ATP synthase C subunit lysine N-methyltransferase)
- Bag6 (BCL2-associated athanogene 6)
- Bcl11a (BCL11 transcription factor A)
- Bloc1s1 (biogenesis of lysosomal organelles complex-1, subunit 1)
- Bola3 (bolA family member 3)
- Camkmt (calmodulin-lysine N-methyltransferase)
- Cbx4 (chromobox 4)
- Cd2ap (CD2-associated protein)
- Crebbp (CREB binding protein)
- Cth (cystathionine gamma lyase)
- Desi1 (desumoylating isopeptidase 1)
- Eef1akmt1 (EEF1A alpha lysine methyltransferase 1)
- Eef1akmt2 (EEF1A lysine methyltransferase 2)
- Eef1akmt3 (EEF1A lysine methyltransferase 3)
- Eef2kmt (eukaryotic elongation factor 2 lysine methyltransferase)
- Egr2 (early growth response 2)
- Ehmt1 (euchromatic histone methyltransferase 1)
- Ehmt2 (euchromatic histone lysine N-methyltransferase 2)
- Ep300 (E1A binding protein p300)
- Esco1 (establishment of sister chromatid cohesion N-acetyltransferase 1)
- Eya1 (EYA transcriptional coactivator and phosphatase 1)
- Fkbp10 (FK506 binding protein 10)
- Fn3k (fructosamine 3 kinase)
- Fn3krp (fructosamine 3 kinase related protein)
- Hint1 (histidine triad nucleotide binding protein 1)
- Ifih1 (interferon induced with helicase C domain 1)
- Jmjd6 (jumonji domain containing 6)
- Kat2a (K(lysine) acetyltransferase 2A)
- Kat2b (K(lysine) acetyltransferase 2B)
- Kat5 (K(lysine) acetyltransferase 5)
- Kat7 (K(lysine) acetyltransferase 7)
- Kif3a (kinesin family member 3A)
- Kmt2a (lysine (K)-specific methyltransferase 2A)
- Kmt5a (lysine methyltransferase 5A)
- Lias (lipoic acid synthetase)
- Lipt1 (lipoyltransferase 1)
- Lipt2 (lipoyl(octanoyl) transferase 2 (putative))
- Lox (lysyl oxidase)
- Loxl2 (lysyl oxidase-like 2)
- Loxl3 (lysyl oxidase-like 3)
- Mettl18 (methyltransferase like 18)
- Mettl21c (methyltransferase 21C, AARS1 lysine)
- Mul1 (mitochondrial ubiquitin ligase activator of NFKB 1)
- Nat8 (N-acetyltransferase 8 (GCN5-related))
- Nat8f1 (N-acetyltransferase 8 (GCN5-related) family member 1)
- Nat8f2 (N-acetyltransferase 8 (GCN5-related) family member 2)
- Nat8f4 (N-acetyltransferase 8 (GCN5-related) family member 4)
- Nat8f5 (N-acetyltransferase 8 (GCN5-related) family member 5)
- Ndufab1 (NADH:ubiquinone oxidoreductase subunit AB1)
- Nsmce2 (NSE2/MMS21 homolog, SMC5-SMC6 complex SUMO ligase)
- P3h3 (prolyl 3-hydroxylase 3)
- P3h4 (prolyl 3-hydroxylase family member 4 (non-enzymatic))
- Pias1 (protein inhibitor of activated STAT 1)
- Pias2 (protein inhibitor of activated STAT 2)
- Pias3 (protein inhibitor of activated STAT 3)
- Pias4 (protein inhibitor of activated STAT 4)
- Plod1 (procollagen-lysine, 2-oxoglutarate 5-dioxygenase 1)
- Plod3 (procollagen-lysine, 2-oxoglutarate 5-dioxygenase 3)
- Por (cytochrome p450 oxidoreductase)
- Ranbp2 (RAN binding protein 2)
- Rangap1 (RAN GTPase activating protein 1)
- Rnf212 (ring finger protein 212)
- Sae1 (SUMO1 activating enzyme subunit 1)
- Semp2l1 (SUMO/sentrin specific peptidase 2-like 1)
- Semp2l2a (SUMO/sentrin specific peptidase 2-like 2A)
- Semp2l2b (SUMO/sentrin specific peptidase 2-like 2B)
- Senp1 (SUMO1/sentrin specific peptidase 1)
- Senp2 (SUMO/sentrin specific peptidase 2)
- Senp3 (SUMO/sentrin specific peptidase 3)
- Senp5 (SUMO/sentrin specific peptidase 5)
- Senp6 (SUMO/sentrin specific peptidase 6)
- Senp7 (SUMO1/sentrin specific peptidase 7)
- Setd2 (SET domain containing 2)
- Setd6 (SET domain containing 6)
- Setd7 (SET domain containing (lysine methyltransferase) 7)
- Shh (sonic hedgehog signaling molecule)
- Sirt1 (sirtuin 1)
- Sirt2 (sirtuin 2)
- Sirt3 (sirtuin 3)
- Sirt4 (sirtuin 4)
- Sirt5 (sirtuin 5)
- Slc39a13 (solute carrier family 39 (metal ion transporter), member 13)
- Smc5 (structural maintenance of chromosomes 5)
- Smo (smoothened, frizzled class receptor)
- Smyd2 (SET and MYND domain containing 2)
- Stx1a (syntaxin 1A (brain))
- Sumo1 (small ubiquitin-like modifier 1)
- Sumo2 (small ubiquitin-like modifier 2)
- Sumo3 (small ubiquitin-like modifier 3)
- Tgm2 (transglutaminase 2, C polypeptide)
- Topors (topoisomerase I binding, arginine/serine-rich)
- Trim28 (tripartite motif-containing 28)
- Trim38 (tripartite motif-containing 38)
- Trpm4 (transient receptor potential cation channel, subfamily M, member 4)
- Uba2 (ubiquitin-like modifier activating enzyme 2)
- Ube2i (ubiquitin-conjugating enzyme E2I)
- Uspl1 (ubiquitin specific peptidase like 1)
- Vcp (valosin containing protein)
- Vcpkmt (valosin containing protein lysine (K) methyltransferase)
- Vipas39 (VPS33B interacting protein, apical-basolateral polarity regulator, spe-39 homolog)
- Vps33b (vacuolar protein sorting 33B)
- Wdr5 (WD repeat domain 5)
- Zfp451 (zinc finger protein 451)
- Zmiz1 (zinc finger, MIZ-type containing 1)
- Zmiz2 (zinc finger, MIZ-type containing 2)

GO term: peptidyl-lysine modification
The modification of peptidyl-lysine.
Identifier: GO:0018205
Parent terms: is a protein modification process
Child terms with annotated genes: protein lipoylation (5); protein sumoylation (31); protein desumoylation (12); peptidyl-lysine hydroxylation (8); peptidyl-lysine methylation (21); peptidyl-lysine oxidation (3); isopeptide cross-linking via N6-(L-isoglutamyl)-L-lysine (1); protein-pyridoxal-5-phosphate linkage via peptidyl-N6-pyridoxal phosphate-L-lysine (1); peptidyl-lysine acetylation (22); peptidyl-lysine deacetylation (3); peptidyl-lysine demalonylation (1); peptidyl-lysine desuccinylation (1); peptidyl-lysine deglycation (2)
